Interleukin-8 (IL8)
Therapeutic Target Database, successful target

Gene: CXCL8
Synonyms: T-cell chemotactic factor; Protein 3-10C; Neutrophil-activating protein 1; NAP-1; Monocyte-derived neutrophil-activating peptide; Monocyte-derived neutrophil chemotactic factor; MONAP; MDNCF; IL8; IL-8; Granulocyte chemotactic protein 1; GCP-1; Emoctakin; Chemokine (C-X-C motif) ligand 8; C-X-C motif chemokine 8
Class: Cytokine: interleukin
Function: IL-8 is a chemotactic factor that attracts neutrophils, basophils, and T-cells, but not monocytes. It is also involved in neutrophil activation. It is released from several cell types in response to an inflammatory stimulus. IL-8(6-77) has a 5-10-fold higher activity on neutrophil activation, IL-8(5-77) has increased activity on neutrophil activation and IL-8(7-77) has a higher affinity to receptors CXCR1 and CXCR2 as compared to IL-8(1-77), respectively.

Drugs by highest clinical status
Approved: Ibuprofen (inhibitor)
Phase 2: ABX-IL8; BMS-986253
Phase 1: MDX-018 (modulator)
Discontinued in Phase 2: R-ketoprofen (inhibitor)
Investigative: 2-(2-(2,5-dichlorophenylamino)phenyl)acetic acid (inhibitor); 2-(2-(2-chlorophenylamino)phenyl)acetic acid (inhibitor); 2-(2-(2-fluorophenylamino)phenyl)acetic acid (inhibitor); 2-(2-(2-chlorophenoxy)phenyl)acetic acid (inhibitor); 2-(2-(2-fluorophenoxy)phenyl)acetic acid (inhibitor)
